Factor: ZNF8 (zinc finger protein 8)
Species: Homo sapiens
Database: ChIP-Atlas target genes
Method: ChIP-seq peaks within 1 kb of the transcription start site, averaged over public experiments; at most 1,000 genes are listed

Genes ranked by mean peak score (534):
CBX1, DYNLL1, LOC102724265, GRPEL1, PAK4, DCK, SCD, TIMCC, NPFFR1, TMC7, RPF2, WIPI2, N4BP3, ZNF396, PLD1, CHD3, PPP1R3C, WDR74, TUBG2, TPR, ODR4, ZMYM2, GPR161, IL2RB, MSRB2,
MTMR6, UFD1, CDC45, CASP7, CFDP1, NAA80, HYAL3, GFUS, TIMM21, FBXO15, P4HB, ZNF721, PIGG, ARL16, ZFP91, LPXN, KCNH1, SIRT4, BLOC1S6, CTNND1, NPAS4, ARHGAP29, SNRPE, HECTD1, CKAP4,
XKR7, RBMX2, PDZRN3, XKR6, PIAS3, ARFGEF2, TJP1, DNAJB4, BMAL1, LARS2, RSL24D1, HYDIN, OLIG1, MPND, FZD1, ABCD3, DAXX, BTG1, ARID4A, PAIP2, SRI, UBE3C, FKBP9, ZNG1E, RAB10,
UGT1A1, UBE2N, MIS12, DERL2, ZNG1C, PDE4D, TFB2M, FBXO11, CNST, NUDCD1, PGM1, ZNF33A, SLC2A1, C12orf57, ITGB3BP, EFCAB7, PGP, NR3C1, TUBD1, RPS6KB1, NMNAT1, LZIC, TIMM17B, PQBP1, NPAT,
ATM, ZNF81, POLR3G, MBLAC2, C5orf34, HM13, POLR2J3, LSM8, DHPS, AKR1E2, NMRAL1, HMOX2, DPH1, UBALD2, ELAC1, DOLPP1, ATP5MJ, SUMO2, CDH23, ZNG1F, AP3M2, TMOD3, TMEM219, RTEL1, IQSEC3,
TIGD1, EIF4E2, MPZL3, KLHL20, RARS2, ORC3, GSTA4, SNF8, ZNF75A, TIGD7, HDAC4, HTR5A, ZNG1B, TTI2, HPS3, VCF1, MTNAP1, IGSF9, TBL1X, CPLX2, CNTLN, SMIM26, USP32, TMEM192, PPP5D1P,
CALM3, AMOT, TXNL4B, DHX38, RALGPS1, SPATA12, CCDC124, NRF1, ZNF518A, CASC3, H2BC5, SLC2A12, PPP6R3, ATPAF1, TRMO, CPPED1, C1orf174, ANKEF1, PPP2R5A, NUDCD3, AURKAIP1, LUC7L2, FMC1-LUC7L2, RAD50, PAQR3,
IQCH, AAGAB, COIL, CDK5RAP3, ARAP1, FGGY, CYREN, PDE4A, SCRIB, LEPROTL1, CHD4, SLC39A3, ARB2A, UCKL1, ATG9A, ANKZF1, TEX52, FAM47E-STBD1, FAM47E, INTS10, CNOT1, HEXIM1, ZC3HC1, PPP6C, SLC35E2B,
PARP2, SAMD9L, ERCC6, USP17L5, USP17L30, USP17L29, USP17L28, USP17L27, USP17L26, USP17L25, USP17L24, HMGN3, CHCHD2, MAP3K2, RAB23, TPD52L1, TYW1, PAMR1, FEM1A, PPP2R2A, PAFAH2, CABIN1, TARBP2, SNAP91, SMARCD2,
PAAF1, CSKMT, COA4, C11orf98, ANK3, ZBTB14, SEC24C, LEMD2, BIRC6, ZFP82, RILPL1, POFUT3, RAB37, DYNC2I2, ZC3H10, SLC36A1, NARF, DHX40, CXXC1, SRP19, HSPBP1, TRAM1L1, TMEM50B, NUP58, CPEB4,
CDR2L, SRRT, TJAP1, NEMF, IFRD2, HEMGN, CYB5R4, ODAD1, SSBP1, KDM3A, ZNF615, PRODH, LOC102724788, HNRNPH1, SELENOH, NCOA5, NOP53, DRG2, ZNF350, UBXN2A, POLDIP3, SYP, SNX12, ALKBH3, ZNF48,
SUMO3, PRKAR1A, H4C5, SAV1, MAK16, CSDE1, DNMT3A, RPS29, NR2F1, KLHL12, CRLF3, CLPB, TPST2, QTMAN, GBA1, ZBTB4, TMEM86A, POLR2A, PIGO, SLC36A4, PEX11G, LRIF1, PMS1, PEX3, ORMDL1,
CXorf58, ADAT2, PAQR4, CCDC80, ATP9B, ADGRB3, ZNF79, ZNF165, ZC3H6, PSMD6, JMJD7-PLA2G4B, JMJD7, ZNF791, ZNF490, UBE4A, NUFIP2, DYNC2I1, DGCR8, RNF130, IMPACT, IGFBP3, TTC14, MAP3K7CL, DOCK9, BABAM1,
AGAP3, LUC7L3, ZFP37, USPL1, HMGB1, DNAJC24, DCDC1, ZNF582, NDUFAF1, IFT56, RBM6, LIMK1, KPNB1, HMGN4, EIF1B, BRIP1, NR1H3, GALM, BICD2, ACP2, COMMD7, SP3, LRRC37A3, IBA57, FLYWCH1,
MIB2, FRA10AC1, ZNF282, UTP3, POLG2, H1-2, ZNF653, SPG11, MAPT, LOC389831, CREB5, CALM1, C10orf143, ZFYVE27, COXFA4, EIF3B, CDK5RAP1, ZNF280D, UMAD1, SESN1, DHX36, CEP57L1, ARPC1A, VPS29, SARS2,
RAD9B, MRPS12, FCHSD2, DDX23, C10orf88, ZCCHC4, KIF6, GPX1, CALM2, ARMH3, TEX14, RAD51C, POLE4, CALCOCO1, TBC1D19, PPM1D, CNOT8, YAE1, UBE2D3, SLC24A1, INTS14, HACD2, CYCS, PNPLA6, BARHL1,
SUPV3L1, RPL38, DDX42, CCDC47, NGDN, NAE1, DDX1, XRN2, TRIM37, DYRK1B, WDR36, SNAPC3, HPCA, DVL2, DPY19L1, CTH, CCDC174, ARIH1, SND1, NDUFS5, APBB1, ACSF3, ABCA3, VPS39, SRSF7,
RANBP9, P2RY6, RPS3A, MTF2, KAT6A, INO80C, H4C12, CDIP1, AKAP1, RHEB, IFT38, SNX19, LIG4, HIKESHI, ABHD13, SRSF6, PDSS1, NDUFS7, MRPS31, COX16, COPS7A, RB1CC1, PRR14, MBLAC1, ZNF688,
ZNF613, RAB7B, INPP5A, DDX41, ZNF425, ZNF398, TMEM181, MKRN2, HS1BP3, TCF12, PLEKHF2, STX16, STARD3NL, SMN2, SMN1, RBM28, FAM227B, DTWD1, TACO1, RUVBL1, CLTB, PYROXD1, PGGT1B, AVPI1, ZBTB43,
SLX1B, SLX1A, PSMD9, HPD, CUEDC2, BOLA2B, BOLA2-SMG1P6, BOLA2, BCAS3, ZNF460, PCBD2, CNNM2, ATP9A, TMEM242, MRPL38, UBB, NUCLEOLIN, MRPS7, GGA3, SYCE2, PRTG, RRM1, PRMT5, COL6A1, CCDC88A,
TOR1A, RNF187, NELFB, MAP3K10, HAUS5, WDR11, IRF9, GTF2H4, DPY19L4, ZZEF1, CYB5D2, SEC14L1, RPS6, OPA1, FAN1, ACBD6, VPS16, PCED1A, ATL2, CREM, NFE2L1, ADNP, PEX5L, MRPS35, CUTC,
COX15, BANP, ZNF181, VPS35L, CHGB, GTF2IRD2B, NRDE2, UBE2QL1, CTR9
